Organism: Homo sapiens
Source: Probes & Drugs

Targets (12):
- LYN (LYN proto-oncogene, Src family tyrosine kinase): biochemical pActivity 8.22
- YES1 (YES proto-oncogene 1, Src family tyrosine kinase): biochemical pActivity 8.3
- BTK (Bruton tyrosine kinase): biochemical pActivity 8.4
- EGFR (epidermal growth factor receptor): biochemical pActivity 7.72
- LCK (LCK proto-oncogene, Src family tyrosine kinase): biochemical pActivity 8.3
- HCK (HCK proto-oncogene, Src family tyrosine kinase): biochemical pActivity 8.22
- TEC (tec protein tyrosine kinase): biochemical pActivity 8.22
- PTK6 (protein tyrosine kinase 6): biochemical pActivity 7.6
- SRC (SRC proto-oncogene, non-receptor tyrosine kinase): biochemical pActivity 8.4
- RIPK2 (receptor interacting serine/threonine kinase 2): biochemical pActivity 8.15
- FYN (FYN proto-oncogene, Src family tyrosine kinase): biochemical pActivity 8.3
- CSK (C-terminal Src kinase): biochemical pActivity 8.15

Compound: ONO-4059
